Organism: Mus musculus
Source: miEAA, GO Annotations indirect mature

microRNAs (1):
mmu-miR-122-5p

microRNA set: terminal web (GO:1990357)
